Organism: Homo sapiens
Source: Alliance of Genome Resources disease annotations
Evidence codes: IAGP association of genotype and phenotype; IEA electronic annotation

Associated genes (2):
- JPH1 (junctophilin 1): implicated, IAGP
- GDAP1 (ganglioside induced differentiation associated protein 1): implicated via orthology, IEA based on Gdap1 (Mmu) | implicated, IAGP PMID:20232219; IAGP PMID:18492089; IAGP

Disease: Charcot-Marie-Tooth disease axonal type 2K
A Charcot-Marie-Tooth disease type 2 that has material basis in homozygous or compound heterozygous mutation in the GDAP1 gene on chromosome 8q.
Identifier: DOID:0110167
Synonyms: ARCMT2K; autosomal recessive axonal Charcot-Marie-Tooth disease disease type 2K; autosomal recessive axonal CMT4C4; autosomal recessive Charcot-Marie-Tooth disease with hoarseness; Charcot-Marie-Tooth disease, autosomal dominant, type 2K; Charcot-Marie-Tooth disease, axonal, autosomal recessive, Type 2K
Parent terms: is a Charcot-Marie-Tooth disease type 2; is a autosomal dominant disease; is a autosomal recessive disease
